Organism: Rattus norvegicus
Source: miEAA, miRWalk GO mature

microRNAs (3):
- rno-miR-1-3p
- rno-miR-221-3p
- rno-miR-222-3p

microRNA set: GO0045732 positive regulation of protein catabolic process
